# male infertility

Organism: Rattus norvegicus
Source: Rat Genome Database disease ontology annotations
Evidence codes: IAGP association of genotype and phenotype; IEP expression pattern; IGI genetic interaction; IMP mutant phenotype; ISO sequence orthology; ISS sequence or structural similarity

The inability of the male to effect FERTILIZATION of an OVUM after a specified period of unprotected intercourse. Male sterility is permanent infertility.

Genes annotated directly (85):
- Tp53 (tumor protein p53): ISO from CTD PMID:22773013
- Cyp17a1 (cytochrome P450, family 17, subfamily a, polypeptide 1): ISO from CTD PMID:15890676
- Eno1 (enolase 1): ISO from CTD PMID:27460355
- Gpx4 (glutathione peroxidase 4): ISO from CTD PMID:19417079
- Actl7a (actin-like 7a): ISO PMID:26957350
- Gnat3 (G protein subunit alpha transducin 3): ISO from CTD PMID:23818598
- Tdrd7 (tudor domain containing 7): ISO from CTD PMID:21436445
- Ipo7 (importin 7): ISO from ClinVar PMID:31690835
- Pon1 (paraoxonase 1): ISO from CTD PMID:21561808
- Rad23b (RAD23 nucleotide excision repair protein B): ISO from CTD PMID:11809813
- Lhcgr (luteinizing hormone/choriogonadotropin receptor): ISO from CTD PMID:20164437
- Cst8 (cystatin 8): ISO from CTD PMID:20811015
- Bax (BCL2 associated X, apoptosis regulator): ISO from CTD PMID:24723216; ISO PMID:7569956
- Nxt2 (nuclear transport factor 2-like export factor 2): ISO from ClinVar PMID:25741868
- Cftr (CF transmembrane conductance regulator): ISO from CTD PMID:17823699
- C14h1orf146 (similar to human chromosome 1 open reading frame 146): ISO from ClinVar PMID:25741868
- Ldhc (lactate dehydrogenase C): ISO from CTD PMID:21565994
- Hormad1 (HORMA domain containing 1): ISO from ClinVar PMID:25741868
- Esr1 (estrogen receptor 1): ISO from CTD PMID:20833731
- Ace (angiotensin I converting enzyme): ISO from CTD PMID:12075344
- Hoxd13 (homeo box D13): ISO from ClinVar PMID:22233338
- Nxf3 (nuclear RNA export factor 3): ISO from ClinVar PMID:25741868
- Nr5a1 (nuclear receptor subfamily 5, group A, member 1): ISO from CTD PMID:20887963; ISO from ClinVar PMID:25741868
- Fas (Fas cell surface death receptor): IEP PMID:23441449
- Mthfr (methylenetetrahydrofolate reductase): ISO from CTD PMID:16861746 | susceptibility, ISO PMID:16247718
- Cyp1a1 (cytochrome P450, family 1, subfamily a, polypeptide 1): ISO from CTD PMID:19303595
- Camk4 (calcium/calmodulin-dependent protein kinase IV): ISO PMID:10932193
- Polg (DNA polymerase gamma, catalytic subunit): ISO from CTD PMID:17923349
- Tdrd12 (tudor domain containing 12): ISO from ClinVar PMID:25741868
- Kif7 (kinesin family member 7): ISO from ClinVar PMID:25741868
- Nos3 (nitric oxide synthase 3): ISO from CTD PMID:25517965
- Sos2 (SOS Ras/Rho guanine nucleotide exchange factor 2): ISO from ClinVar PMID:29493581
- Aurkc (aurora kinase C): ISO from CTD PMID:17435757
- Gpx3 (glutathione peroxidase 3): treatment, IEP PMID:37260555
- Elovl2 (ELOVL fatty acid elongase 2): ISO from CTD PMID:21106902
- M1ap (meiosis 1 associated protein): ISO from ClinVar PMID:25741868
- Fkbp6 (FKBP prolyl isomerase family member 6): IAGP PMID:12764197; ISO PMID:12764197
- Lhb (luteinizing hormone subunit beta): ISO from CTD PMID:10739843
- Mtr (5-methyltetrahydrofolate-homocysteine methyltransferase): ISO from CTD PMID:16861746
- Slc6a14 (solute carrier family 6 member 14): ISO PMID:25937799
- Tex11 (testis expressed 11): ISO from ClinVar PMID:25741868
- Gnrh1 (gonadotropin releasing hormone 1): ISO from CTD PMID:20063086
- Smad1 (SMAD family member 1): IEP PMID:15704675
- Ogg1 (8-oxoguanine DNA glycosylase): ISO from CTD PMID:23376476
- Ranbp2 (RAN binding protein 2): ISO PMID:21310149
- Nanos2 (nanos C2HC-type zinc finger 2): ISO from CTD PMID:22190708
- Shoc1 (shortage in chiasmata 1): ISO from ClinVar PMID:25741868
- Rnf114 (ring finger protein 114): ISO PMID:12621547
- Xrcc1 (X-ray repair cross complementing 1): ISO from CTD PMID:30998386
- Stx2 (syntaxin 2): ISO from CTD PMID:18277055
- Ccdc40 (coiled-coil domain 40 molecular ruler complex subunit): ISO from ClinVar PMID:24033266
- Dnaaf4 (dynein axonemal assembly factor 4): ISO from CTD PMID:23872636
- Dnah11 (dynein, axonemal, heavy chain 11): ISO from ClinVar PMID:22184204
- Adamts16<em1Bj>: IMP PMID:24983376; IMP PMID:32037220
- Cntrob<hd>: IGI PMID:19710508
- Cnot7 (CCR4-NOT transcription complex, subunit 7): IEP PMID:22785219
- Sod2 (superoxide dismutase 2): ISO from CTD PMID:22206979
- Eno4 (enolase 4): ISO from CTD PMID:23446454
- Ar (androgen receptor): ISO from ClinVar PMID:10946887; ISO from CTD PMID:12220434
- Adamts16 (ADAM metallopeptidase with thrombospondin type 1 motif, 16): IMP PMID:24983376; IMP PMID:32037220
- Tsc22d3 (TSC22 domain family, member 3): ISO from CTD PMID:22556341
- Bcl2 (BCL2, apoptosis regulator): ISO from CTD PMID:24723216
- Hoxd11 (homeobox D11): ISO from CTD PMID:7925020
- Akap4 (A-kinase anchoring protein 4): ISO PMID:12167408
- Tas1r3 (taste 1 receptor member 3): ISO from CTD PMID:23818598
- Kit (KIT proto-oncogene receptor tyrosine kinase): IAGP PMID:12932303
- Aldh2 (aldehyde dehydrogenase 2 family member): ISO from CTD PMID:24448831
- Txndc8 (thioredoxin domain containing 8): ISO PMID:15181017
- Nr1h4 (nuclear receptor subfamily 1, group H, member 4): ISO from CTD PMID:30245210
- Rpgr (retinitis pigmentosa GTPase regulator): ISO PMID:18579752
- Sos1 (SOS Ras/Rac guanine nucleotide exchange factor 1): ISO from ClinVar PMID:12628188
- Mdm2 (MDM2 proto-oncogene): ISO from CTD PMID:22773013
- Drosha (drosha ribonuclease III): ISO from CTD PMID:22381205
- Mcmdc2 (minichromosome maintenance domain containing 2): ISO from ClinVar PMID:25741868
- Kmt2d (lysine methyltransferase 2D): ISO from CTD PMID:19348672
- Fshb (follicle stimulating hormone subunit beta): ISO from CTD PMID:387166
- Ahr (aryl hydrocarbon receptor): ISO from CTD PMID:21613234
- Cdc14a (cell division cycle 14A): ISO from CTD PMID:29293958
- Nsun7 (NOP2/Sun RNA methyltransferase family member 7): ISO from CTD PMID:17442852
- Selenop (selenoprotein P): ISO from CTD PMID:17961124
- Cfap65 (cilia and flagella associated protein 65): ISO from ClinVar PMID:25741868
- Capza3 (capping actin protein of muscle Z-line subunit alpha 3): ISO PMID:19341723; ISO PMID:27114798
- Cbl (Cbl proto-oncogene): ISO from CTD PMID:16301331
- Mtrr (5-methyltetrahydrofolate-homocysteine methyltransferase reductase): ISO from CTD PMID:16861746
- Foxk2 (forkhead box K2): ISO from CTD PMID:32522586

Genes annotated directly: ISO from ClinVar (22):
- Catsper2 (cation channel, sperm associated 2)
- Mov10l1 (Mov10 like RNA helicase 1)
- Sycp3 (synaptonemal complex protein 3)
- Axdnd1 (axonemal dynein light chain domain containing 1)
- Piwil2 (piwi-like RNA-mediated gene silencing 2)
- Dnah10 (dynein, axonemal, heavy chain 10)
- Gpat2 (glycerol-3-phosphate acyltransferase 2, mitochondrial)
- Ddx4 (DEAD-box helicase 4)
- Pld6 (phospholipase D family, member 6)
- Tdrd6 (tudor domain containing 6)
- Tdrd9 (tudor domain containing 9)
- Sox30 (SRY-box transcription factor 30)
- Klk14 (kallikrein related-peptidase 14)
- Galntl5 (polypeptide N-acetylgalactosaminyltransferase-like 5)
- Piwil1 (piwi-like RNA-mediated gene silencing 1)
- Catsperb (catsper channel auxiliary subunit beta)
- Tdrd1 (tudor domain containing 1)
- Zmynd15 (zinc finger, MYND-type containing 15)
- Dmrt1 (doublesex and mab-3 related transcription factor 1)
- Pnldc1 (PARN like ribonuclease domain containing exonuclease 1)
- Hipk4 (homeodomain interacting protein kinase 4)
- Mael (maelstrom spermatogenic transposon silencer)

Genes annotated directly: ISS from MouseDO (10):
- Arl2bp (ARF like GTPase 2 binding protein)
- Bscl2 (BSCL2 lipid droplet biogenesis associated, seipin)
- Cabyr (calcium binding tyrosine phosphorylation regulated)
- Ccdc146 (coiled-coil domain containing 146)
- Cfap47 (cilia and flagella associated protein 47)
- Cfap57 (cilia and flagella associated protein 57)
- Csnk2a2 (casein kinase 2 alpha 2)
- Dnaaf5 (dynein, axonemal, assembly factor 5)
- Drc5 (dynein regulatory complex subunit 5)
- Spata16 (spermatogenesis associated 16)

Further genes annotated to more specific terms (215):
Acr, Actl9, Adgrg2, Agfg1, Ak7, Ak9, Akap3, Alb, Ank2, Armc12, Armc2, Asz1, Atg4d, Atg5, Atrx, Bckdk, Bcl2l2, Bcorl1, Bnc1, Brca2, Brdt, Brwd1, Bscl2<m1Kyo>, Catip, Catsper1,
Catspert, Ccdc157, Ccdc159, Ccdc188, Ccdc34, Ccdc62, Ccin, Cdk16, Cep112, Cep19, Cfap206, Cfap221, Cfap251, Cfap43, Cfap44, Cfap45, Cfap52, Cfap54, Cfap58, Cfap61, Cfap69, Cfap70, Cfap91, Cftr<em1Sage>, Cga,
Chd7, Cldn2, Cntrob, Ct55, Cul4b, Cylc1, Dazl, Dcaf12l1, Ddx25, Ddx3y, Dhx37, Dicer1, Dmc1, Dnah1, Dnah12, Dnah17, Dnah2, Dnah3, Dnah6, Dnah7, Dnah8, Dnali1, Dnhd1, Dpy19l2, Drc1,
Dynlt2b, Dyrk1a, Dzip1, Epas1, Ercc1, Esx1, Fancm, Fbn1, Fbxo43, Fgf8, Foxp3, Fsip2, Gata4, Ggn, Gopc, Gstt1, Gtf2h1, Henmt1, Hfm1, Hnrnpl, Hsd17b10, Hsp90b1, Huwe1, Ift74, Iqcn,
Kash5, Kcnq1, Kcnu1, Kdm5d, Kif3b, Klb, Klhl10, Klhl33, Leo1, Lmna, Lrrc23, Lztr1, Mad2l2, Map2k1, Mast4, Mdc1, Mei1, Meiob, Mlh3, Mlx, Mns1, Mras, Msh4, Msh5, Msh6,
Mybpc3, Nanos1, Nectin2, Nectin3, Nf1, Nlrp14, Nr0b1, Nsmf, Nup210l, Nupr1, Otx2, Pdcl2, Pdha2, Pgk1, Piwil4, Plau, Plcz1, Pmfbp1, Poc1b, Ppp2r3c, Ppp4c, Prok2, Prokr2, Ptpn11, Qrich2,
Rad21l1, Rad51ap2, Rbbp7, Rbm5, Rec8, Redic1, Rnf212, Ros1, Rpl10l, Rps4x-ps13, Sack1f, Scarf2, Scnn1a, Septin12, Septin4, Six6os1, Slc26a8, Sohlh1, Spaca1, Spag17, Spata20, Spata22, Spef2, Spink2, Spo11,
Spocd1, Sprtn, Srsf6, Ssx1, Stag3, Stk33, Stk36, Strc, Sun5, Syce1, Sycp2, Taf4b, Taf7l, Tbc1d25, Tcf12, Tcfl5, Tdrkh, Tekt3, Terb1, Terb2, Tert, Tex14, Tex15, Tnni3, Top6bl,
Tp63, Tpcn1, Trim71, Tsga10, Ttc21a, Ttc29, Tubb3, Usp26, Usp9y, Wdr19, Wt1, Xrcc2, Ythdc2, Zpbp, Zswim7

Identifier: DOID:12336
Synonyms: male sterility; male sub-fertility; male subfertility
Parent terms: is a male reproductive system disease; is a infertility
Child terms with annotated genes: Sertoli cell-only syndrome (4); visceral heterotaxy 9 (1); visceral heterotaxy 10 (1); visceral heterotaxy 11 (1); spermatogenic failure (185); azoospermia (65); oligospermia (52); Asthenozoospermia (26); Teratozoospermia (25); Deafness-Infertility Syndrome (2)
